# PMC9270251-mmc2.xlsx-8 PANTHER Up-Mapped IDs

Organism: Homo sapiens
Source: Enrichr library Rummagene signatures
Set type: gene sets mined from supplementary tables of open-access papers
Resource: https://rummagene.com/

Labelled up (174):
LETMD1, MKS1, RARB, SENP6, IGF2BP2, HS3ST3A1, DNAJC22, FAXDC2, H1-0, CATSPER2, GPRASP2, YARS1, THSD7A, SFMBT2, PDE7A, TRMT10A, DLX4, SNAP91, PRKN, CACNA1B, MAGEA9B, CACNG6, ACP6, ZNF274, ZNF518B,
KCNMA1, PTP4A3, TRPC1, DNAJC1, PROX1, SCX, TCF7L1, ZNF395, METTL15, PSPH, USP51, MTA1, CAMK2N2, PCSK2, PHGDH, KMT2A, PHYH, POLK, MEF2A, PCBP4, DCAF8, HSD17B6, GNG4, ZNF582, SETD7,
FAHD2A, CCDC110, GUCY1A2, MIB2, TMEM130, FGF21, MAGEA3, RBKS, MUC1, ENO2, ROR1, MAGEA10, NPAS3, SLC33A1, RHOB, SCN3B, STXBP6, TRO, EPS8L2, RPS6KA2, GLIPR1L2, ARMCX5-GPRASP2, INPP5J, ACTA2, JMJD1C,
WWOX, RGS16, ARHGEF10L, TBX18, ACBD4, INHBA, SLC16A6, NDC80, ZC3H8, TBCK, PFN4, HLF, PCDHB14, NOXRED1, NMI, KLC4, VPS52, KHDRBS3, KNDC1, METTL15P1, FOXD1, CPS1, ANTXR2, C1RL, ZNF580,
DNAH17, CCDC18, MAP7D2, COL5A2, SFRP4, ZNF280D, ACYP2, ABCA1, CRYZL1, LIG4, ITIH4, PRKAA2, MAGEA4, MAGEA11, TTC28, SLC22A15, CDK5R2, HACE1, UNC5CL, SLC25A42, COMT, SCMH1, TMEM87B, RRM2B, MAGEA8,
AGTPBP1, CDH2, PLCB4, EFCAB6, AVIL, ADGRG6, STKLD1, MAGEA9, FGGY, CDH4, FSTL4, SHOX2, PPP2R3B, BRSK1, PPP3CA, GLIS3, EEF1A2, PYROXD2, PRKD3, NEUROD2, AK9, GNAO1, PBX3, NFIB, SH3YL1,
LRRC17, CLHC1, SCYL2, MAGEA6, RORA, PYROXD1, STX17, CLDN15, ZBTB8A, DCLRE1A, FAHD2B, MAGED2, DET1, NFIL3, AK7, PITPNM3, AASDH, SOS2, TSHZ3, TTLL1, FCGRT, DRC8, ROR2, CYFIP2

Study: PMC9270251
